GTP metabolic process
Homo sapiens, miEAA, miRPathDB GO Biological process mature

microRNAs (2):
hsa-miR-133b, hsa-miR-31-3p
